Disease: congenital disorder of glycosylation type IIw
Species: Homo sapiens
Database: Rat Genome Database disease ontology annotations
Description: A congenital disorder of glycosylation type II that is characterized by liver dysfunction, coagulation deficiencies, and profound abnormalities in N-glycosylation of serum specific proteins and that has material basis in heterozygous mutation in the G6PT1 gene (SLC37A4), which encodes glucose-6-phosphate translocase, on chromosome 11q23.
Identifier: DOID:0051051
Synonyms: CDG2W
Parent terms: is a congenital disorder of glycosylation type II; is a autosomal dominant disease
Evidence codes: IAGP association of genotype and phenotype

Genes annotated directly (1):
- SLC37A4 (solute carrier family 37 member 4): IAGP from OMIM; IAGP from ClinVar PMID:21629566; IAGP from ClinVar PMID:25741868
